Organism: Homo sapiens
Source: miEAA, miRPathDB Reactome mature

microRNAs (10):
hsa-miR-16-5p, hsa-miR-767-5p, hsa-miR-29c-3p, hsa-miR-29b-3p, hsa-miR-4533, hsa-miR-152-3p, hsa-miR-4272, hsa-miR-3179, hsa-miR-29b-1-5p, hsa-miR-29a-3p

microRNA set: Scavenging by Class A Receptors
